Organism: Homo sapiens
Source: Enrichr library lncHUB lncRNA Co-Expression
Set type: genes whose expression correlates most with the named gene across public RNA-seq samples
Resource: https://amp.pharm.mssm.edu/lnchub/

Genes (100):
ADAM20, AGO3, ANKAR, ANKRD12, ANKRD36, ANKRD36B, ANKRD36C, ANKRD61, ARID1B, ARID2, ARL17A, ARL17B, ASH1L, ATAD2B, ATXN3, BAZ2B, BDP1, BIRC6, BRWD1, BTBD18, C11orf65, C6orf163, CCDC200, CD160, EBLN2,
GCNT7, GDAP2, GPR52, HAPSTR1, HELB, HELZ, HMBOX1, INO80D, KANSL1, KMT2A, KMT2C, LCOR, LRRC37A, LRRC37A2, MDM4, MYSM1, N4BP2L2, NBPF19, NKTR, NOTCH2NLA, NPIPB5, NPIPB9, NUTM2G, OCLM, PHC3,
PHIP, POU5F2, PROX2, RAPGEF6, RC3H1, REL, RPAP2, SHPRH, SMG1, SPATA31G1, SPDYE1, SPDYE16, SPDYE2, SPDYE21, SPDYE2B, SPDYE5, SPDYE6, SPDYE9, SREK1, TAS2R13, TAS2R19, TAS2R3, TAS2R30, TAS2R4, TAS2R46,
TAS2R50, TET2, TMPPE, TNRC6B, TSSK4, TYW5, UBN2, USF3, USP34, VPS13B, VPS13C, ZBED6, ZBTB37, ZMYM6, ZNF141, ZNF207, ZNF26, ZNF417, ZNF460, ZNF484, ZNF782, ZNF808, ZNF81, ZNF814, ZNF852

Gene set: SAP30L-AS1
